Organism: Homo sapiens
Source: Harmonizome dataset GeneRIF Biological Term Annotations
Set type: biological term
Association: gene-biological term associations from literature-supported statements describing functions of genes
Measurement: association by literature curation

Genes (56):
- ALDH1A1 (aldehyde dehydrogenase 1 family member A1)
- ALDH1B1 (aldehyde dehydrogenase 1 family member B1)
- ANXA1 (annexin A1)
- ARL6IP5 (ARF like GTPase 6 interacting protein 5)
- ATF2 (activating transcription factor 2)
- BCL2A1 (BCL2 related protein A1)
- CCNH (cyclin H)
- CDK7 (cyclin dependent kinase 7)
- CEBPA (CCAAT enhancer binding protein alpha)
- CEBPE (CCAAT enhancer binding protein epsilon)
- CSF3R (colony stimulating factor 3 receptor)
- CTSG (cathepsin G)
- CUL5 (cullin 5)
- CXCL8 (C-X-C motif chemokine ligand 8)
- DAPK2 (death associated protein kinase 2)
- DDIT3 (DNA damage inducible transcript 3)
- DTNA (dystrobrevin alpha)
- DUSP5 (dual specificity phosphatase 5)
- E2F1 (E2F transcription factor 1)
- ELANE (elastase, neutrophil expressed)
- ETS1 (ETS proto-oncogene 1, transcription factor)
- HNRNPK (heterogeneous nuclear ribonucleoprotein K)
- HOXA7 (homeobox A7)
- IL1B (interleukin 1 beta)
- IRF1 (interferon regulatory factor 1)
- ITGAM (integrin subunit alpha M)
- KMT2A (lysine methyltransferase 2A)
- LCN2 (lipocalin 2)
- LYZ (lysozyme)
- MNAT1 (MNAT1 component of CDK activating kinase)
- MPO (myeloperoxidase)
- NCF4 (neutrophil cytosolic factor 4)
- NCOA6 (nuclear receptor coactivator 6)
- NFIA (nuclear factor I A)
- NFKB1 (nuclear factor kappa B subunit 1)
- NOTCH1 (notch receptor 1)
- PCGF2 (polycomb group ring finger 2)
- PIK3C2B (phosphatidylinositol-4-phosphate 3-kinase catalytic subunit type 2 beta)
- PLCB2 (phospholipase C beta 2)
- PML (PML nuclear body scaffold)
- PRKCD (protein kinase C delta)
- RARA (retinoic acid receptor alpha)
- RARB (retinoic acid receptor beta)
- RB1 (RB transcriptional corepressor 1)
- RPS6KB1 (ribosomal protein S6 kinase B1)
- RUNX1 (RUNX family transcription factor 1)
- RUNX1T1 (RUNX1 partner transcriptional co-repressor 1)
- SMAD2 (SMAD family member 2)
- SMAD3 (SMAD family member 3)
- SPI1 (Spi-1 proto-oncogene)
- STAT3 (signal transducer and activator of transcription 3)
- TERT (telomerase reverse transcriptase)
- TGFB1 (transforming growth factor beta 1)
- THEMIS2 (thymocyte selection associated family member 2)
- TNF (tumor necrosis factor)
- UBE2I (ubiquitin conjugating enzyme E2 I)

Gene set: granulocytic
